# glial cell projection

Organism: Danio rerio
Source: Gene Ontology annotations
Aspect: cellular component
Evidence codes: IBA biological aspect of ancestor; ISS sequence or structural similarity

A prolongation or process extending from a glial cell.

Genes annotated directly (2):
- cntf (ciliary neurotrophic factor): is active in, IBA
- sirt2 (sirtuin 2 (silent mating type information regulation 2, homolog) 2 (S. cerevisiae)): located in, ISS

Identifier: GO:0097386
Parent terms: is a plasma membrane bounded cell projection
